GO term: fatty acid binding
Species: Drosophila melanogaster
Database: Gene Ontology annotations
Description: Binding to a fatty acid, an aliphatic monocarboxylic acids liberated from naturally occurring fats and oils by hydrolysis.
Identifier: GO:0005504
Parent terms: is a lipid binding; is a monocarboxylic acid binding
Aspect: molecular function
Evidence codes: IBA biological aspect of ancestor; IDA direct assay; IEA electronic annotation

Genes annotated directly (5):
- ACOX1 (acyl-CoA oxidase 1): enables, IEA; IBA
- apolpp (apolipophorin): enables, IDA PMID:8031123
- CG17544 (uncharacterized protein): enables, IEA; IBA
- Cyp6a8 (Cytochrome P450 6a8): enables, IDA PMID:35934685
- fabp (fatty acid binding protein): enables, IBA; IEA

Genes annotated directly: enables, IBA (4):
- Acox3 (Acyl-CoA oxidase 3)
- Acox57D-d (acyl-Coenzyme A oxidase at 57D distal)
- Acox57D-p (acyl-Coenzyme A oxidase at 57D proximal)
- CG4586 (uncharacterized protein)
